# CTD-2245F17.2

Organism: Homo sapiens
Source: miEAA, NPInter mature

microRNAs (5):
hsa-miR-221-3p hsa-miR-130a-3p hsa-miR-23a-3p hsa-miR-23b-3p hsa-miR-23c
